# luteinizing hormone receptor activity

Organism: Canis lupus familiaris
Source: Gene Ontology annotations
Aspect: molecular function
Evidence codes: IBA biological aspect of ancestor; IEA electronic annotation

Combining with luteinizing hormone (also called lutropin) to initiate a change in cell activity.

Genes annotated directly (1):
- LHCGR (luteinizing hormone/choriogonadotropin receptor): enables, IEA; IBA

Identifier: GO:0004964
Synonyms: LH receptor; LHR; lutropin receptor
Parent terms: is a G protein-coupled receptor activity; is a protein-hormone receptor activity
